microRNA set: NONMMUG030158
Species: Mus musculus
Database: miEAA, NPInter mature

microRNAs (4):
mmu-miR-200c-3p, mmu-miR-429-3p, mmu-miR-144-3p, mmu-miR-141-3p
